Craspedocephalus borneensis: curated Gene Ontology annotations
Source: UniProt-GOA
Evidence codes: EXP inferred from experiment

extracellular region (cellular component, GO:0005576)
- Q2YHJ4 (Basic phospholipase A2 homolog Tbo-K49): located in, EXP PMID:15955061
